BRAF (B-Raf proto-oncogene, serine/threonine kinase)
Homo sapiens, ChIP-Atlas target genes

Method: ChIP-seq peaks within 1 kb of the transcription start site, averaged over public experiments; at most 1,000 genes are listed

Genes ranked by mean peak score (391):
CYP4F11, USP17L5, USP17L30, USP17L29, USP17L28, USP17L27, USP17L26, USP17L25, USP17L24, ACHE, SNX16, BMP8A, ANKRD18B, MTRNR2L2, CHRD, CSGALNACT1, TNFSF9, WNK4, CXCL12, SEMA4F, SPTBN4, BLVRB, EXOC6, HEY1, PROB1,
PYDC1, AQP5, HS3ST6, OSBPL3, EGR4, COLEC12, CAMK2B, RFX2, KCNA1, MARCHF9, COL27A1, DPF3, SYT15, LOC102724488, EGR1, ST3GAL1, LTBP2, CLEC2L, SLC6A4, NPY1R, KALRN, RAB11FIP3, ICAM1, BRINP2, DLX3,
ABCB4, SLC30A3, PARM1, NTMT1, C9orf50, PPFIA3, EZH1, ZEB1, UCN, SETBP1, KCNJ6, DHX40, IL17D, MYH11, FFAR4, EHBP1L1, PIGZ, PDE2A, KCNC1, CRMP1, TANGO2, GLIS2, ARVCF, TNFRSF19, SOX8,
PALM3, LMF1, UPB1, HTR6, BEGAIN, SPHK1, RNF227, NODAL, NGEF, GRM8, GPR27, EIF4E3, PRRT4, NEFH, SSBP4, RCAN1, PTPRU, GOLGA8A, CTDSP1, CDK5R2, B3GNT5, ACAN, GRK5, INA, ERICH5,
CPT1A, CNPY1, CHRM4, HPCAL1, FAM78A, CCDC85B, SLC6A7, NOL4, FLNC, FAM107A, OAF, NOC2L, KLHL17, GLIS1, PODXL2, MEIS3, GGTA1, CMPK2, BDNF, SHISAL2A, SEPTIN3, PLEC, HTRA1, ZNF385C, RASGRF2,
LRRK1, LMO1, CD8A, TBX21, RMC1, RET, RBP7, NFIX, MMP28, CCND3, SLC1A4, NCCRP1, CYP27B1, ADCY1, TUBA4A, TBC1D30, OXTR, NKD1, IFNL4, BMP8B, BCL2, PLCG2, LRP2, KLHL35, HBM,
ADRB3, SLCO5A1, GALNT9, FAM53A, P2RX2, SYT12, SHISA6, EFNA1, AMER2, IRF8, HSPA12A, CNNM2, ZMYND15, PDLIM2, MCAM, KCNA3, CXCL16, CACNA2D3, ABR, ZFPM1, VSTM2B, USH1G, TPPP3, RIMKLA, PPARA,
PITPNM2, OTOP2, HOATZ, EML5, DRD4, CCNA1, BTG4, ULBP1, LRRC73, COL15A1, SPMAP2L, SPEGNB, NAV2, KCNF1, DUSP8, ZBTB42, RETREG1, PLCE1, ELAPOR1, DEF8, CFAP276, NPL, GRP, CACNB3, ZFYVE27,
WNT2B, UBE2QL1, PKP1, NKX3-1, KCNA2, HES7, GPR88, FLT3, FIBCD1, ZNF563, UAP1L1, PTH2, NPAS4, GFY, FAM237B, CGB7, C1QTNF5, ARHGEF28, ST8SIA1, RPH3A, MATCAP1, CDH13, GJD3, FAM135B, DPP6,
ARHGEF4, SLC30A2, RASD1, NTRK1, LZTS1, ELFN2, CASP2, ARID5A, PLPP4, PDE4A, MAP3K5, IL13, FIGLA, ADAP2, ZYG11A, GPR62, CST6, SLC16A6, PLK5, PHLDA2, MGAT5B, GPSM2, DDAH1, PITPNM3, GHSR,
YAF2, GRM2, FRMPD1, CPLX1, NGB, KCNA7, GRIA2, ESRRB, COL9A2, CFD, TMEM74B, SLC6A17, REEP6, NBL1, ELAVL3, DLK1, DES, SPON1, NAGS, GSC2, GJB6, CNIH3, CA10, BEAN1, ARID3C,
AMZ1, PPM1L, MACROH2A2, LRRC71, CPEB1, CABP7, PADI2, GDPD5, DGKA, CRTC3, CHODL, ANKRD34C, OTOP1, NMUR1, GADD45B, DLK2, CIDEA, SUSD5, SFRP4, MICAL3, ADRA1A, ACTN2, STAC2, PTPN3, MELTF,
HDAC9, GALNT16, CH25H, CEMIP, WNT3A, TMEM151A, TJP1, ST8SIA2, SCTR, SCGB3A1, RPA2, NTRK3, HID1, FMNL1, DEGS2, WNT1, SORCS2, SLC6A1, NR3C2, KCNIP4, IL11, HCN2, GRIN2C, FBLN5, CARD10,
AK5, CHRDL2, CFAP92, BLVRA, POM121L2, PGR, NBPF1, KCNS3, FGF11, TRPC3, SLC6A3, CALCB, ACTR3C, ACSL1, RNPEPL1, KIF26B, GABRG3, APCDD1, GPR12, CYP1B1, CPM, C1QL1, SPATA18, SMIM32, KCNAB3,
GRM7, GRIN1, ADARB1, TTPA, TRIM7, DKK2, BAIAP3, ADAM11, LTK, DLEC1, SORBS3, SHISA3, FAM120B, ADORA2B, TTC3, PIGP, GP5, DGKG, BIK, BATF3, TAFA4, PROK2, KCNQ1, PNMA8B, MAPRE2,
ZBTB7A, NPHS2, COXFA4L2, MINAR1, PLXDC1, MGAT4D, RGS10, C1QTNF4, EVL, ESR1, ECEL1, KLHL1, IKZF3, SLC47A1, GAL, LY6H
